Organism: Schizosaccharomyces pombe
Source: PomBase single-locus phenotype annotations

Genes whose perturbation gives this phenotype (3):
- spt6 (transcription elongation factor Spt6): spt6-1 (partial_amino_acid_deletion, Not assayed or wild type, Western blot assay) PMID:24100010
- gcn5 (SAGA complex histone acetyltransferase catalytic subunit Gcn5): gcn5delta (deletion, Western blot assay) PMID:38718864
- htb1 (histone H2B Htb1): htb1-F69L (amino_acid_mutation, Not assayed or wild type, Western blot assay) PMID:38718864; htb1-G103W (amino_acid_mutation, Not assayed or wild type, Western blot assay) PMID:38718864; htb1-P102I (amino_acid_mutation, Not assayed or wild type, Western blot assay) PMID:40402811; 14 more

Phenotype: normal histone H2B-K119 ubiquitination during vegetative growth
A cellular process phenotype observed in the vegetative growth phase of the life cycle in which ubiquitination of lysine at position 119 of histone H2B is normal (i.e. indistinguishable from wild type). Lysine 119 corresponds to the conserved C-terminal lysine of H2B.
Identifier: FYPO:0002923
Synonyms: normal histone H2B conserved C-terminal lysine ubiquitination during vegetative growth
Parent terms: is a normal histone modification during vegetative growth
